# GOBP_NEGATIVE_REGULATION_OF_MYELOID_LEUKOCYTE_DIFFERENTIATION

Organism: Homo sapiens
Source: MSigDB 2026.2.Hs, GO biological process

negative regulation of myeloid leukocyte differentiation

Members (47):
- TLR3 (toll like receptor 3)
- RARA (retinoic acid receptor alpha)
- TRIB1 (tribbles pseudokinase 1)
- LILRB4 (leukocyte immunoglobulin like receptor B4)
- HOXA7 (homeobox A7)
- LILRB1 (leukocyte immunoglobulin like receptor B1)
- MYC (MYC proto-oncogene, bHLH transcription factor)
- CDK6 (cyclin dependent kinase 6)
- TMEM178A (transmembrane protein 178A)
- APCS (amyloid P component, serum)
- CALCA (calcitonin related polypeptide alpha)
- INPP5D (inositol polyphosphate-5-phosphatase D)
- LRRC17 (leucine rich repeat containing 17)
- MIR486-1 (microRNA 486-1)
- KISS1R (KISS1 receptor)
- FSTL3 (follistatin like 3)
- FBXW7 (F-box and WD repeat domain containing 7)
- FBN1 (fibrillin 1)
- KISS1 (KiSS-1 metastasis suppressor)
- GPR137 (G protein-coupled receptor 137)
- ZNF675 (zinc finger protein 675)
- GPR137B (G protein-coupled receptor 137B)
- INHA (inhibin subunit alpha)
- PTPN2 (protein tyrosine phosphatase non-receptor type 2)
- ERFE (erythroferrone)
- STAC2 (SH3 and cysteine rich domain 2)
- TAOK3 (TAO kinase 3)
- LTF (lactotransferrin)
- ADIPOQ (adiponectin, C1Q and collagen domain containing)
- IL4 (interleukin 4)
- CCL3 (C-C motif chemokine ligand 3)
- C1QC (complement C1q C chain)
- TLR4 (toll like receptor 4)
- LILRB3 (leukocyte immunoglobulin like receptor B3)
- PRDM16 (PR/SET domain 16)
- MAFB (MAF bZIP transcription factor B)
- TCTA (T cell leukemia translocation altered)
- INHBA (inhibin subunit beta A)
- CARTPT (CART prepropeptide)
- TNFAIP6 (TNF alpha induced protein 6)
- GPR55 (G protein-coupled receptor 55)
- DUSP18 (dual specificity phosphatase 18)
- CEACAM1 (CEA cell adhesion molecule 1)
- QKI (QKI, KH domain containing RNA binding)
- RUNX1 (RUNX family transcription factor 1)
- ZFPM1 (zinc finger protein, FOG family member 1)
- MIR125B1 (microRNA 125b-1)

Exact source: GO:0002762
